Organism: Canis lupus familiaris
Source: Gene Ontology annotations
Aspect: biological process
Evidence codes: IBA biological aspect of ancestor; IEA electronic annotation

Genes annotated directly (1):
- TRIM56 (tripartite motif containing 56): involved in, IBA; IEA

Genes annotated directly: involved in, IEA (9):
- FADD (Fas associated via death domain)
- IKBKE (inhibitor of nuclear factor kappa B kinase subunit epsilon)
- MAVS (mitochondrial antiviral signaling protein)
- NLRC5 (NLR family CARD domain containing 5)
- TRIM41 (tripartite motif containing 41)
- TRIM6 (tripartite motif containing 6)
- UBE2K (ubiquitin conjugating enzyme E2 K)
- WNT5A (Wnt family member 5A)
- ZBP1 (Z-DNA binding protein 1)

GO term: positive regulation of type I interferon-mediated signaling pathway
Any process that increases the rate, frequency or extent of a type I interferon-mediated signaling pathway.
Identifier: GO:0060340
Synonyms: positive regulation of type I interferon-mediated signalling pathway
Parent terms: is a positive regulation of cytokine-mediated signaling pathway; is a positive regulation of innate immune response; is a regulation of type I interferon-mediated signaling pathway
Regulates: positively regulates type I interferon-mediated signaling pathway
